microRNA set: SURF6
Species: Homo sapiens
Database: miEAA, miRTarBase mature

microRNAs (48):
- hsa-miR-2682-3p
- hsa-miR-6719-3p
- hsa-miR-7158-3p
- hsa-miR-552-3p
- hsa-miR-6867-3p
- hsa-miR-6856-5p
- hsa-miR-92b-3p
- hsa-miR-4524a-3p
- hsa-miR-181a-2-3p
- hsa-miR-1910-3p
- hsa-miR-6504-3p
- hsa-miR-4755-5p
- hsa-miR-203b-3p
- hsa-miR-6778-3p
- hsa-miR-4535
- hsa-miR-622
- hsa-miR-3654
- hsa-miR-492
- hsa-miR-92a-3p
- hsa-miR-6781-3p
- hsa-miR-6859-3p
- hsa-miR-5006-3p
- hsa-miR-659-5p
- hsa-miR-4446-5p
- hsa-miR-4287
- hsa-miR-877-3p
- hsa-miR-1827
- hsa-miR-4784
- hsa-miR-6515-3p
- hsa-miR-6784-3p
- hsa-miR-10b-5p
- hsa-miR-619-5p
- hsa-miR-593-3p
- hsa-miR-6861-3p
- hsa-miR-6865-3p
- hsa-miR-4685-3p
- hsa-miR-4680-5p
- hsa-miR-184
- hsa-miR-3620-3p
- hsa-miR-7151-3p
- hsa-miR-6511a-5p
- hsa-miR-6758-5p
- hsa-miR-7-5p
- hsa-miR-6509-3p
- hsa-miR-3150b-3p
- hsa-miR-6862-3p
- hsa-miR-4469
- hsa-miR-2467-3p
